positive regulation of viral life cycle
Xenopus laevis, Gene Ontology annotations

Any process that activates or increases the frequency, rate or extent of viral life cycle.

Identifier: GO:1903902
Synonyms: up regulation of viral life cycle; up-regulation of viral life cycle; upregulation of viral life cycle
Parent terms: is a positive regulation of viral process; is a regulation of viral life cycle
Regulates: positively regulates viral life cycle
Aspect: biological process
Evidence codes: IEA electronic annotation

Genes annotated directly (2):
- kpna2.S (karyopherin alpha-2 subunit like S homeolog): acts upstream of or within, IEA
- kpna2.L (karyopherin alpha-2 subunit like L homeolog): acts upstream of or within, IEA
